USP3 (Homo sapiens): relations recorded in curated interaction databases

USP3 interacts with ATP6V1H (BioGRID) [PMID 22939629]; AURKA (IntAct/DIP) [PMID 24358021]; CBR3 (IntAct/BioGRID) [PMID 19615732]; CCNB2 (IntAct/DIP) [PMID 24358021]; CCNE2 (IntAct/DIP) [PMID 24358021]; CDC25A (BioGRID) [PMID 32415280]; CDK1 (IntAct/DIP) [PMID 24358021]; CDK2 (IntAct/DIP) [PMID 24358021]; CDKN1B (IntAct/DIP) [PMID 24358021]; CHEK1 (BioGRID) [PMID 29735693]; COL6A5 (BioGRID) [PMID 34930901]; COL9A3 (BioGRID) [PMID 34930901]; DDX17 (IntAct/DIP) [PMID 24358021]; DHX15 (BioGRID) [PMID 26344197]; EIF3A (IntAct/BioGRID) [PMID 19615732]; EIF3B (IntAct/BioGRID) [PMID 19615732]; EIF3C (IntAct/BioGRID) [PMID 19615732]; EIF3D (IntAct/BioGRID) [PMID 19615732]; EIF3F (BioGRID) [PMID 19615732]; EIF3G (IntAct/BioGRID) [PMID 19615732]; EIF3H (IntAct/BioGRID) [PMID 19615732]; EIF3I (IntAct/BioGRID) [PMID 19615732]; EIF4G1 (IntAct/BioGRID) [PMID 19615732]; ELAVL1 (BioGRID) [PMID 19322201]; ESR2 (BioGRID) [PMID 29509190].
USP3 interacts with GNA13 (IntAct/BioGRID) [PMID 19615732]; GNAL (IntAct/BioGRID) [PMID 19615732]; GPC1 (IntAct/BioGRID) [PMID 28514442, 33961781]; H2AC4 (BioGRID) [PMID 17980597]; H2AC8 (BioGRID) [PMID 17980597]; H2BC10 (BioGRID) [PMID 34079125]; H2BC3 (BioGRID) [PMID 17980597]; H2BC4 (BioGRID) [PMID 34079125]; H2BC6 (BioGRID) [PMID 34079125]; H2BC7 (BioGRID) [PMID 34079125]; H2BC8 (BioGRID) [PMID 34079125]; H3-3A (BioGRID) [PMID 36089195]; H3-3B (BioGRID) [PMID 36089195]; H3C1 (IntAct/BioGRID) [PMID 25281560]; H3C10 (IntAct/BioGRID) [PMID 25281560]; H3C11 (IntAct/BioGRID) [PMID 25281560]; H3C12 (IntAct/BioGRID) [PMID 25281560]; H3C2 (IntAct/BioGRID) [PMID 25281560]; H3C3 (IntAct/BioGRID) [PMID 25281560]; H3C4 (IntAct/BioGRID) [PMID 25281560]; H3C6 (IntAct/BioGRID) [PMID 25281560]; H3C7 (IntAct/BioGRID) [PMID 25281560]; H3C8 (IntAct/BioGRID) [PMID 25281560]; H4C1 (BioGRID) [PMID 30804502]; H4C11 (BioGRID) [PMID 30804502].
USP3 interacts with H4C12 (BioGRID) [PMID 30804502]; H4C13 (BioGRID) [PMID 30804502]; H4C14 (BioGRID) [PMID 30804502]; H4C15 (BioGRID) [PMID 30804502]; H4C16 (BioGRID) [PMID 30804502]; H4C2 (BioGRID) [PMID 30804502]; H4C3 (BioGRID) [PMID 30804502]; H4C4 (BioGRID) [PMID 30804502]; H4C5 (BioGRID) [PMID 30804502]; H4C6 (BioGRID) [PMID 30804502]; H4C8 (BioGRID) [PMID 30804502]; H4C9 (BioGRID) [PMID 30804502]; HNRNPD (IntAct/DIP) [PMID 24358021]; HNRNPL (BioGRID) [PMID 28611215]; IFIH1 (BioGRID) [PMID 24366338]; ISLR (IntAct/BioGRID) [PMID 26186194, 28514442, 33961781]; KLF5 (BioGRID) [PMID 31624151]; LRP1 (IntAct/BioGRID) [PMID 19615732]; MYC (BioGRID) [PMID 29467282]; NONO (IntAct/DIP) [PMID 24358021]; NT5E (IntAct/BioGRID) [PMID 28514442, 33961781]; NXN (IntAct/BioGRID) [PMID 19615732]; OTULIN (BioGRID) [PMID 31541095]; PDZK1 (BioGRID) [PMID 28514442, 33961781]; PDZK1P1 (IntAct) [PMID 28514442].
USP3 interacts with PKLR (IntAct/BioGRID) [PMID 19615732]; POU5F1 (BioGRID) [PMID 34070420]; PRRC2B (IntAct/BioGRID) [PMID 19615732]; PYCARD (BioGRID) [PMID 36050480]; RIGI (BioGRID) [PMID 24366338]; RIMBP2 (IntAct/BioGRID) [PMID 19615732]; RNF4 (BioGRID) [PMID 29180619]; RSU1 (BioGRID) [PMID 26344197]; SACS (BioGRID) [PMID 33961781]; SCML2 (IntAct/DIP) [PMID 24358021]; SEPTIN9 (IntAct/DIP) [PMID 24358021]; SH3BGRL3 (BioGRID) [PMID 22939629]; SNAI1 (BioGRID) [PMID 31266817, 31911859, 35739527]; STING1 (BioGRID) [PMID 27801882]; SUZ12 (BioGRID) [PMID 31234902]; TOR1AIP2 (IntAct/BioGRID) [PMID 19615732]; TP53 (BioGRID) [PMID 28807825]; TP53BP1 (IntAct/BioGRID) [PMID 29656893]; TRAF6 (BioGRID) [PMID 31056254]; TXLNG (BioGRID) [PMID 22939629]; TXNDC17 (BioGRID) [PMID 22939629]; UBC (BioGRID) [PMID 10480896, 17980597, 28190767, 29576527, 33141564, 34642328 and 1 more]; WDTC1 (IntAct/BioGRID) [PMID 19615732, 33961781]; ZFAND6 (BioGRID) [PMID 22939629]; ZRANB1 (BioGRID) [PMID 35944360].